Gene set: b-cell chronic lymphocytic leukemia cell
Species: Homo sapiens
Database: Harmonizome dataset TISSUES Text-mining Tissue Protein Expression Evidence Scores
Set type: tissue
Association: protein-tissue associations from automated text-mining of biomedical literature
Measurement: association by text-mining

Genes (173):
CD5 CD19 IGHV5-51 CD38 CD40 CD40LG BAX CD79B GALNT11 BCL2 IL4 ADAM29 IL2 GALNT16 CCND2 TP53 BCR CD22 IGHV4-34 XIAP SMG6 CD37 ANXA5 CD52 IGH
MTMR6 MDM2 IGHV3-9 ICAM1 SIGLEC10 TNFSF10 TP53I3 BCL2L1 IGHJ6 TXN CD27 CASP9 MARCKSL1 CD58 ROR1 IFNA1 ATR PDE4A ITGAX CD86 ECH1 CCND3 CD180 LYN IGHV4-39
CD6 SEPTIN10 CASP8 ZAP70 CDKN1B IGHV1-69 FAIM CD44 PEX3 ITGAL MCL1 CDR1 CASP3 TNF CR2 FMOD MS4A1 TNFSF13B CD80 CR1 AKT1 IGKV1D-42 STAT1 FASLG MMP9
CCR7 BIRC5 BAG1 FCER2 GZMB CD24 CXCR5 NOTCH2NLA NOTCH2 MTA3 TP53BP2 IL6 CD4 CD72 MAPKAPK2 HPX LTA SYK CD48 IL2RA TLR9 FKBP3 CDK4 CDR2 CXCL12
PEX2 BCAP31 POT1 IL10 TINF2 IL21 LY9 SDC1 CD200 BMF SUFU ULBP3 ZFP36L1 IL1A RAET1E FAS IL18RAP AKAP17A LPL ITGAM FCGR2B BLK DCK MAPK14 CDK2
NOS2 CDA IRF4 CASP2 PRMT5 CD79A BIRC2 SGCE PDLIM7 RELA SERPINB9 LSP1 DGUOK MARCKS PARP1 ADAM28 HRK BCAT2 AKAP12 TLR7 PDE7A CXCR4 RBL2 STAT6 CD47
TIRAP MYO1G STYK1 BIK PLXNB1 IGHV1-2 TOP1 NFKB2 HLA-DQA2 ULBP2 REL AATF DNAJA1 HLA-DQA1 TCL1A GADD45A MAT2A ITGA4 PRF1 CXCR3 ULBP1 PTPRC CD33
